Ubl3
Mus musculus, miEAA, miRTarBase mature

microRNAs (6):
- mmu-miR-1264-3p
- mmu-miR-190a-5p
- mmu-miR-19b-3p
- mmu-miR-301b-3p
- mmu-miR-3097-5p
- mmu-miR-340-5p
